Organism: Drosophila melanogaster
Source: Gene Ontology annotations
Aspect: molecular function
Evidence codes: IDA direct assay

Genes annotated directly (1):
- Taz (Tafazzin): enables, IDA PMID:17082194

GO term: phosphatidylcholine:cardiolipin O-linoleoyltransferase activity
Catalysis of the transfer of a linoleoyl ((9Z,12Z)-octadeca-9,12-dienoyl) group from phosphatidylcholine to an oxygen atom on a cardiolipin molecule.
Identifier: GO:0032577
Synonyms: phosphatidylcholine:cardiolipin linoleoyltransferase
Parent terms: is a O-linoleoyltransferase activity
